GO term: negative regulation of cholesterol biosynthetic process
Species: Homo sapiens
Database: Gene Ontology annotations
Description: Any process that stops, prevents, or reduces the frequency, rate or extent of the chemical reactions and pathways resulting in the formation of cholesterol.
Identifier: GO:0045541
Synonyms: down regulation of cholesterol biosynthetic process; down-regulation of cholesterol biosynthetic process; downregulation of cholesterol biosynthetic process; negative regulation of cholesterol anabolism; negative regulation of cholesterol biosynthesis; negative regulation of cholesterol formation
Parent terms: is a regulation of cholesterol biosynthetic process; is a negative regulation of cholesterol metabolic process; is a negative regulation of sterol biosynthetic process; is a negative regulation of alcohol biosynthetic process
Regulates: negatively regulates cholesterol biosynthetic process
Aspect: biological process
Evidence codes: IDA direct assay; IEA electronic annotation; IGI genetic interaction; IMP mutant phenotype; ISS sequence or structural similarity; NAS non-traceable author statement

Genes annotated directly (12):
- APOE (apolipoprotein E): involved in, IDA PMID:1917954
- CHLSN (cholesin): involved in, IDA PMID:38503280
- ERLIN1 (ER lipid raft associated 1): involved in, IMP PMID:24217618; IEA
- ERLIN2 (ER lipid raft associated 2): involved in, IMP PMID:24217618; IEA
- INSIG1 (insulin induced gene 1): involved in, IDA PMID:26311497
- MARCHF6 (membrane associated ring-CH-type finger 6): involved in, IDA PMID:32755570
- MIR185 (microRNA 185): acts upstream of, IGI with RNAcentral:URS00004176D4_9606 (occurs in hepatocyte) PMID:24296663; IDA PMID:23951060; IGI with RNAcentral:URS00002367FA_9606 (occurs in hepatocyte) PMID:24296663
- MIR30C1 (microRNA 30c-1): acts upstream of, ISS (occurs in liver) PMID:27365390
- MIR342 (microRNA 342): acts upstream of, IDA PMID:23951060
- MIR548P (microRNA 548p): involved in, IDA (occurs in hepatocyte) PMID:28336556
- MIR98 (microRNA 98): involved in, IDA PMID:30195495
- SCAP (SREBF chaperone): involved in, NAS PMID:11969205
